Organism: Homo sapiens
Source: miEAA, NPInter mature

microRNAs (70):
hsa-miR-100-3p hsa-miR-101-3p hsa-miR-103a-2-5p hsa-miR-105-3p hsa-miR-1182 hsa-miR-1256 hsa-miR-127-3p hsa-miR-1271-5p hsa-miR-1278 hsa-miR-1279 hsa-miR-128-3p hsa-miR-1305 hsa-miR-130a-3p hsa-miR-139-3p hsa-miR-141-3p hsa-miR-142-3p hsa-miR-147a hsa-miR-148a-3p hsa-miR-148b-3p hsa-miR-152-3p hsa-miR-153-3p hsa-miR-15a-3p hsa-miR-15b-3p hsa-miR-16-1-3p hsa-miR-181a-3p
hsa-miR-181b-5p hsa-miR-181c-3p hsa-miR-181d-5p hsa-miR-193a-3p hsa-miR-195-3p hsa-miR-200a-3p hsa-miR-216a-3p hsa-miR-27a-3p hsa-miR-27b-3p hsa-miR-3065-3p hsa-miR-31-3p hsa-miR-3120-3p hsa-miR-3139 hsa-miR-3150a-3p hsa-miR-3179 hsa-miR-323a-3p hsa-miR-3681-3p hsa-miR-378a-3p hsa-miR-409-3p hsa-miR-410-3p hsa-miR-424-3p hsa-miR-4262 hsa-miR-448 hsa-miR-450b-3p hsa-miR-497-3p
hsa-miR-499a-3p hsa-miR-513b-5p hsa-miR-543 hsa-miR-545-3p hsa-miR-548d-3p hsa-miR-548l hsa-miR-573 hsa-miR-579-3p hsa-miR-586 hsa-miR-588 hsa-miR-589-3p hsa-miR-592 hsa-miR-595 hsa-miR-616-3p hsa-miR-625-3p hsa-miR-633 hsa-miR-670-3p hsa-miR-6838-5p hsa-miR-892a hsa-miR-96-3p

microRNA set: ACVR2A
